melanin-concentrating hormone receptor activity
Xenopus tropicalis, Gene Ontology annotations

Combining with the cyclic peptide hormone melanin-concentrating hormone to initiate a change in cell activity.

Identifier: GO:0030273
Synonyms: MCH receptor
Parent terms: is a G protein-coupled receptor activity; is a protein-hormone receptor activity
Aspect: molecular function
Evidence codes: IEA electronic annotation

Genes annotated directly (2):
- mchr1 (melanin concentrating hormone receptor 1): enables, IEA
- mchr1.2 (melanin-concentrating hormone receptor 1, gene 2): enables, IEA
